Organism: Homo sapiens
Source: Enrichr library BioPlex 2017
Set type: proteins that physically interact with the named protein or belong to its complex
Resource: http://bioplex.hms.harvard.edu/

Genes (24):
USP47 CCM2 STAG2 SUCLA2 PIP5K1A SMC3 SMC1B CDCA5 BMP1 PDS5B COMMD1 TOR1AIP2 USP13 WAPL CPNE5 ACTBL2 PSMC2 STAG1 SMC1A THBS3 CCDC102B PDS5A ARPC5 AARSD1

Set: RAD21
